Organism: Sus scrofa
Source: Gene Ontology annotations
Aspect: biological process
Evidence codes: IEA electronic annotation

Genes annotated directly (2):
- PCM1 (pericentriolar material 1): involved in, IEA
- DZIP1 (DAZ interacting zinc finger protein 1): involved in, IEA

GO term: protein-containing complex localization to centriolar satellite
A protein-containing complex localization by which the complex is transported to, or maintained in, the centriolar satellite.
Identifier: GO:0140706
Parent terms: is a protein-containing complex localization
